ELK4
Homo sapiens, Harmonizome dataset JASPAR Predicted Transcription Factor Targets

ELK4, ETS-domain protein (SRF accessory protein 1). This gene is a member of the Ets family of transcription factors and of the ternary complex factor (TCF) subfamily. Proteins of the TCF subfamily form a ternary complex by binding to the the serum response factor and the serum reponse element in the promoter of the c-fos proto-oncogene. The protein encoded by this gene is phosphorylated by the kinases, MAPK1 and MAPK8. Several transcript variants have been described for this gene. [provided by RefSeq, Jul 2008] (NCBI Entrez Gene Database, 2005)

Link: http://www.ncbi.nlm.nih.gov/gene/2005
Set type: transcription factor
Association: target gene-transcription factor associations predicted using known transcription factor binding site motifs
Measurement: association by computational motif search

Genes (1441):
MYADM, STK31, FAF2, ZSCAN29, SENP1, DYNC1LI2, MRPL54, PIK3CA, ATF7, CAMKMT, MTMR8, CIMIP5, ARMC6, NCKAP5L, ZNF333, PGAP3, NEDD9, DDX19A, ODR4, BBS10, GLB1L3, LYSET, XPR1, RFESD, PRKAA1,
AVEN, AFF1, ZCWPW2, WDR5B, WBP11, USP6NL, PHAF1, SPRTN, SH2D6, PRKAB1, RRAS, CYP2S1, SOX5, LPIN3, DHX58, PTPRA, XKR6, L1TD1, PREPL, IL2RG, INTS4, SYCE3, NRK, AGGF1, STEAP3,
GPR155, ARPC4, TNF, G6PD, AIRIM, H2AC17, NDUFAF3, KDM3A, TCF12, ROPN1, CD59, TMPRSS13, LNP1, PLCH2, PTCHD1, CENPH, SOAT2, EIPR1, C19orf47, SDR39U1, ZNF34, MSANTD1, PCNX1, L3HYPDH, REXO1L2P,
RPL13, TCF3, ODAPH, HAS3, NDUFS3, GPHRB, MBTD1, UQCR10, B3GNT7, CYP39A1, TIMM8A, JPH2, TTPAL, DNAJC14, IFT70B, KRT72, WDR89, UGT1A6, UXS1, DGCR8, MICALL2, SEMA7A, CCND3, ACVR2A, ENAH,
APPL2, SEC31B, RNF6, EMP3, ACTR3, SCRG1, ARMH3, RBBP8, GNL1, SNRPG, ITIH5, SORBS2, DENND4B, MROH6, COPZ1, CELF6, BICD1, TMEM130, ZNF35, GFER, CUEDC2, GPR75-ASB3, TM2D3, BLTP3A, ZNF771,
KCNA4, MACROH2A1, BCAP31, RPF2, INKA1, NOTUM, PLPP7, TSSC4, LIMS1, OXNAD1, RASAL2, LTAP1, ITGA9, TCP1, HOPX, HAUS8, SIN3A, TCF7, ZSCAN23, C8B, MYO5B, SESN1, RAB23, SYNGAP1, IL36G,
ANKS3, MTIF2, MOSMO, NBPF15, DZIP1L, RFNG, ISL1, PDZRN3, SKIL, NTRK2, PEX11A, GAD1, MGAT1, ACIN1, DPY19L2, MAP4K3, SIX1, PAX6, CWC25, CSN2, COPE, TBCC, TXNL4B, RBM8A, SLC37A2,
MAPKAPK3, HYCC2, GNA12, NOLC1, CYREN, GIMAP7, PUS10, TTC23, PRMT7, ATP5F1A, TBC1D2, INCENP, ADIPOR2, DDX49, JOSD2, KRIT1, OPA1, AURKB, GNB5, TESK1, FAM174A, ZNF384, SF3B5, POPDC2, RPS6KB2,
KATNIP, PSTPIP1, ZBTB26, GTF3C1, ZNF528, CCNYL1, CTSO, PRPS1L1, MSL2, RAB5IF, FAM89A, FANCB, TEX35, ZNF395, SERPING1, CASTOR1, RNF113A, ABCB6, NOX4, CALCA, ECM1, SLC17A2, COG2, KDM2B, WDR5,
RNF103, ZNF300, DHRS12, GPSM3, NPAT, P3H2, ARHGAP11A, DGUOK, SH2B1, CWC27, TBL3, GPR18, DNAJB9, HEBP1, TSTD2, EML6, MAP1LC3B, TSPEAR, SNRPB2, TNRC6B, HIPK3, ATP1B3, RGS3, ZNF280C, DRD2,
FANK1, B3GAT3, YPEL4, MAU2, ASPN, BRCC3, ISG20L2, BCL7B, EDARADD, ZNF625, GAPDH, DHX34, CXCL16, ERBB2, PAN3, TRMT112, FAM209B, HS3ST4, LITAF, RWDD2B, RSKR, GTPBP6, CDYL2, GANAB, DCAKD,
SIAE, GULP1, HIC1, TRMT1L, EIF4EBP3, RNF157, ACAD11, PDAP1, TYMP, ABTB3, EPHA6, ZNF513, IMPA1, GCNT7, TXN2, HIVEP2, RO60, DR1, MCRS1, FAM9C, RMND5B, GATA4, KMT5A, TUBB8, C2CD4A,
C9orf57, RALGAPB, MLYCD, PTPRCAP, SNCA, HDIP1, MUL1, KCTD20, ACSL4, LORICRIN, PRMT1, TAF1, EIF5A2, MAGEA4, DSE, CHRNB1, CHRD, FUT4, HES4, RPP25, NRXN2, REPIN1, RBM23, GJD3, LAPTM4B,
TRIM39, ZNF3, FBL, SLC44A4, ODAM, IFT74, RPUSD3, MRPS33, LOC401242, RABEP2, WIF1, PLAUR, GFPT2, XXYLT1, HELZ2, TTC8, ARHGEF12, TTC23L, PADI2, NDUFB7, PSMC5, LSM2, KIAA1958, MT1A, TMBIM4,
FDX1, B3GNT5, MET, PTRH2, NKIRAS2, IL1RN, PNMA2, ACTR2, CFAP61, TCEAL1, CLNK, PSME4, CALCRL, ADH5, ERVFRD-1, TRAF7, CAT, AMIGO3, FAM234A, ANKS1B, GIMAP8, KLHL13, CLDN9, ELMO2, CHIA,
ITGAL, ZNF197, DENND6A, KIR2DL2, PLEKHG4B, TAS2R13, OCLM, SAMD4A, ISLR, SHOC2, SFRP2, TRHDE, HCAR1, TPR, SSH1, HMOX2, COX14, SPTLC1, DNASE1L3, H6PD, TLX1, N4BP2, B9D2, SLC22A2, NDC80,
KBTBD8, ILF2, PLAG1, FRG2C, UXT, TBC1D10A, CCS, CXXC1, SDF2, HS2ST1, ZSCAN20, PUDP, OPALIN, SOCS3, ZDHHC15, PLVAP, MT1M, HSFY2, SC5D, TRIB2, IRF6, AQP10, GPX1, KDELR3, KIF4A,
LBX1, ZNF235, C1QB, DUX4L4, EXOSC4, CHST4, MGAT4A, SRSF6, STIM2, EFCAB3, MRPL51, PSMD11, RUNX2, FSIP1, UBE2J2, BCAR1, HTR2C, RHOXF2, NCAPD2, FCGR1BP, AKAP12, SPNS3, SUPT6H, FRMD3, ETV3,
GPATCH11, PLPP3, DMRTA1, HTRA3, NR1D1, ENPP1, CABP2, SYPL2, CARD10, ARV1, ACOT13, KIF26B, UBE2D3, SLC25A17, USP7, PGAM5, ARHGEF28, UBE2W, PASK, NT5E, FMC1, RPL29, ACBD5, FIS1, INTS12,
DOCK3, CDC23, MAPK10, ANKIB1, MRM1, SLC50A1, NECAP1, COL6A1, MRPL32, ZNF436, TRNAU1AP, NBR1, ZNF503, VRK1, TRMT13, MAP7D2, TMEM214, SPATA17, KCNMB3, ZNF850, AURKAIP1, GNG11, TRIM40, CELF1, INTS1,
MED8, TMEM101, NRG3, KIR3DL2, ARHGEF2, INSIG1, RAB26, EHMT2, PFKM, PPP2R5E, HTR1E, ARID5B, DDX46, H2BC21, ROM1, SLC14A2, ARL8A, CCDC7, KRT78, YJEFN3, ZNF92, RPS21, ARHGAP29, RXRB, C10orf105,
ADGRE1, PMPCA, PDE4DIP, LIMD2, CCT3, OLFML2A, MEGF8, LRRC28, DLX4, HOXD1, LSM5, CAP1, CDC27, YRDC, POU2F3, ZNF687, RPL30, ANAPC11, MCM8, HLA-E, PDLIM3, RIPPLY1, ARID3B, CYP19A1, SP2,
CARF, MAPRE2, ZNF148, ECEL1, TEX56P, NEK7, HELLS, EIF1AY, BTBD16, KRTAP3-2, MRPS12, TM6SF1, PF4V1, ETV3L, TCERG1L, GABRB3, ADAMTS7, KLHDC9, SLX4, SOWAHA, NKX6-2, PPP1R9B, NEURL2, DUX4L7, CD9,
HUS1B, RABL2A, SPIN3, PWP1, TAF2, SAP30L, MLF2, SERPINF2, DAAM1, RPE, SLC25A26, MEGF11, ALS2CL, ITLN1, BMPER, DYNLRB2, MRPL53, SLC35B4, MGAT5B, XPA, POLDIP3, E2F4, TRPV1, DNAJC25-GNG10, OSGIN2,
HPGD, TADA3, GPN1, FBXO45, DDX50, VGLL2, TRAPPC12, SZT2, PTN, SLC9A4, TRPC5, NKAPL, PSMA6, GABRR1, ADAM22, PTPN20, MNX1, MBD1, SASH3, SOD2, GBE1, SEMG2, IFT52, BORCS8-MEF2B, ITPRIPL1,
ANKK1, AK8, EGR1, SPTSSB, DCUN1D4, C12orf57, RPL13A, ABCD1, NMT1, WDR38, FKBP14, LRRN1, TANK, ITPA, CLCN6, MPDU1, THOC5, H4C15, H2AX, TSKU, DPP10, HNRNPA0, SLC44A1, CA1, FNDC8,
ZNF506, EDEM2, P2RX6, PGC, KRTAP20-3, BEND2, TBC1D5, TMEM128, SEMA4D, PAQR5, C6orf52, RPS12, ARCN1, KDM5A, CSNK2B, LDLRAD4, NXNL2, HRH1, DUOXA2, TFB1M, SEL1L, MCM7, H3C7, TBX5, SLC38A1,
SGO1, FTHL17, AMOT, KLHDC4, C1orf210, G3BP2, MECOM, IL20RA, GSAP, CLDN7, RPGRIP1L, MYOM1, ANXA8L1, FHL1, TXK, SPRED2, VEGFA, SLC25A47, NOMO2, PRR35, PACSIN1, CDH24, VARS1, CIMAP1B, C1orf50,
HLA-A, GLRX5, FSCN1, SORBS3, SMARCD1, FGL1, TP53INP1, CPAMD8, NPLOC4, CDC37L1, TPD52L1, PANK1, GPSM1, MAP3K7, SPTLC2, SLC26A2, CFAP57, SNRPN, SMAP1, BHLHE22, VWA1, EOLA2, TTR, LIG4, LAMB2,
PDE8A, SCRIB, TMEM38A, OGFR, NTPCR, KLHDC3, ZNF185, GPANK1, ZNF398, PFKFB2, EVC2, DSCR4, GTF3C3, FAM149B1, HNRNPD, UPF1, C2CD2, KIR2DS2, KCNIP4, GASK1A, APOB, DPYSL3, AGBL2, ZNF202, TUBGCP4,
WARS1, RWDD2A, PCOTH, COX5B, CFHR2, FRRS1, SSR1, GPR161, R3HCC1, POT1, TRMT10B, CBY3, GLDN, LAMC1, KIAA0513, PRRC2A, DELE1, SDHD, MRPS21, PCDHGA12, DNAJC7, TEKT4, TJP2, GBP1, C8orf44-SGK3,
STPG1, SULT2B1, MRGPRX1, RGS10, HVCN1, SLC7A2, PGAP4, INSYN2B, NIPA2, ANKRD37, ZIC1, DUX4, GYPA, INO80B, ETS1, TRIM38, SGSM2, DUX4L3, CALCB, RAD51, CD207, CDK20, ZC2HC1A, SREK1, ZNF124,
FUT8, ZNF334, CYP21A2, MAP2K5, TAB2, ZRANB3, CPEB4, TMEM270, ARL6IP6, TENM1, GTPBP2, WNT7B, YKT6, TSNARE1, TRNT1, CSN1S1, MAZ, MIR3687-1, ACY3, SNRNP200, SFI1, ZFP30, PPP6R3, BRD2, NUDT16,
NEU1, WAS, HIRIP3, EHD4, SLBP, ZNF529, DNAL1, SCG2, PARP8, RFPL4B, TFG, ICAM5, CDK19, FBXL8, CACNB4, DNAH7, P4HA3, FGF13, SLIRP-OT1, RFK, YBEY, EOLA1, NCK2, KLF8, RMC1,
IMPACT, PDE4D, GCKR, ZNF263, C18ORF21, KDM6A, RWDD1, PLCL1, CYP11B1, ZNRD2, YOD1, C6orf120, TSTD1, HSPB6, DCUN1D5, OS9, GANC, ARIH1, SASS6, CSAD, PACSIN2, NANOS1, DNAJC25, TIMMDC1, ELAVL3,
RFLNB, GCFC2, ARPC3, MYH7, ZNF48, KIR2DL3, CPS1, PEX7, ILDR1, JMY, CXorf58, PARM1, THPO, RET, COMMD6, ADGRF4, PNMA1, TRIM7, PIP5K1B, BBLN, TRIT1, HLA-C, PMEPA1, AGXT, LTB,
DENND10, LRRIQ1, UBA52, GCN1, MIR3648-1, COQ8A, REG3G, PRR14, RNF115, UBXN2B, DHX38, TNXB, RNF166, MXI1, C1QL2, SF3B3, PDE1C, ZKSCAN1, FOXD2, ZNF548, USP9Y, SH3GL1, SETD4, RNF19A, TRAPPC6A,
IQCF5, CMTM7, DPH5, POLA2, MCM3AP, TXNDC12, MOV10L1, RNF123, RPL21, TRMT6, CFAP263, RNF39, CRLS1, CFAP184, SLC25A31, ATP6V1G2-DDX39B, SLFN5, LONP2, CDKL5, BTF3L4, ETFDH, SLC9A6, MST1, ATP6V0E2, REXO1L1P,
C8orf48, ABHD15, ALX3, NARF, PLA2G2A, GNAT2, SRRM2, TEDC2, JAKMIP2, DEPDC7, HSFY1, TSGA10, KCNA6, PPP2R2C, SLC6A19, SLC35B1, HSD11B2, A4GNT, NOMO3, NF2, QNG1, RNF181, ACO2, CCNA2, PRICKLE1,
FAM107B, LYPLA2, PTPRG, DALRD3, HSP90AA1, RFXANK, FOXI1, MICOS10, CCNQ, PRR5L, PMVK, TMEM169, ADAM17, CNTROB, WASHC2A, CCDC138, CST11, FKBP1A, ZFP69, YAP1, ALKBH1, ANKRD49, RAB20, SERPINA10, MAP3K8,
NDUFS7, C1orf52, CLOCK, MSTO1, SNRPD3, DDX39B, UBL7, LAG3, RHOXF2B, NEUROG3, TPGS1, NME2, TUBGCP2, CMTM1, SERP1, PKM, KIF22, SLX9, ADIPOQ, TIGD6, UBXN10, PHF23, TIMM10, ZNF785, CYTH2,
ZC3H15, APEX2, LYZL6, ZNF2, ZFP57, TOMM40, CDKN3, FRG2, TIPARP, NMD3, MRPL24, GRM4, SLC25A46, MON2, ZZEF1, ST3GAL2, BBIP1, EBNA1BP2, HPD, IGSF9B, STK4, NBPF14, OGFOD2, LAS1L, RUNX1T1,
CDCA8, MARK2, UQCR11, EIF2A, FMR1, PRKX, SMCR8, ACSM3, YAE1, ATPAF2, DMAC2, C19orf44, CSPG4, CWH43, PSMF1, CEP57L1, UNC50, DZIP3, WDR44, SARS1, KLHL42, RAB31, GRIPAP1, FBXW9, TRARG1,
VPS8, CCNL2, FAM76B, ASB6, MYPN, ARHGAP44, SLC30A8, HBD, HACD2, MYBL1, ART1, MAPK8IP3, CRACR2B, SORBS1, NIBAN2, SYTL2, UBXN6, ZFYVE9, C4orf46, DIPK1A, PDCD4, MAGEL2, EDN1, APOA2, MYO9B,
ELMOD1, HSPA4L, FBLIM1, SUGCT, DNAJB6, GUCY1A1, RB1, PNN, TRAPPC1, BOP1, STEAP1, METTL25B, FNTA, RHOT2, BRD9, CYB5D2, CUTA, CCDC71, NEDD1, FOXH1, CRACR2A, LRBA, BATF2, CNOT2, TWIST1,
DXO, PRPF40B, ZNF655, TRAF5, KCNQ1, DNASE1L1, GPR75, GAB4, NOMO1, PLEKHA4, CCDC50, PHYHD1, P4HA2, ESYT2, SLC41A1, NCAM1, SLC26A11, SORT1, GNRH2, SMARCC2, TOX4, DDX20, SCIN, CA4, STK36,
DUX4L6, CSTF2T, HMGN4, ART5, KLHL17, SP3, GAA, EFR3A, FAM163B, RAPGEF6, EGR2, NOP10, MAF1, TRIP13, ZNF75D, SF3B6, SETD5, RNF149, UPK1B, NFE2L3, VAMP7, ZNF445, CDR1, NUP50, GSPT1,
PTGIR, RHO, CHCHD7, GLB1L, RGS4, ZNF217, WDR13, CCNY, CFLAR, KCNT2, MDM4, GRWD1, APOO, HCG26, LETM2, PTPN7, BLZF1, MILR1, PPIG, EIF3M, LSP1, ENOPH1, ATG12, CAGE1, ETFB,
HMX1, RBSN, SLC16A5, GCGR, AP1S2, CFAP68, EGFLAM, KRTAP1-1, CREM, LZTS1, SPACA1, MBNL3, EIF1AD, B3GALT6, GDI2, ERCC1, KMT5B, ADAM19, FASTKD5, ZNHIT2, HLA-DOA, TWNK, LDB1, GABBR1, DHX57,
CEP250, PRMT9, NSUN6, TAF10, NUP37, ZNF605, OR12D2, PPP4C, THAP5, SOAT1, SLC16A3, SMAGP, TLR7, NUP214, MTERF3, PRDX5, KAT6A, SLC35D3, GPR26, TMEM240, TMEM143, HAVCR1, CYP2E1, NOL7, PRKAA2,
FLOT1, FRA10AC1, LACTB, CDKN2A, MTRNR2L4, MNDA, DCTN6, PHTF1, F11R, NCALD, RPL10, RPS15, MRPL35, NKX6-1, ARPC5L, SNX12, GSTCD, PSMD9, RNF185, MAOB, NUDT21, ANKRD6, FCSK, TGM2, COA1,
FNDC4, DUX4L5, SCAF11, NLRP2, GSPT2, SPG21, PIK3C3, NDST2, IKBKG, AP2A2, C3orf52, IDI1, PCDH1, ADAMTS2, CAPN3, CARS1, RABGEF1, SLC39A8, NADK, SNX19, LRRFIP2, TRERF1, GPR180, IL18RAP, ALDOA,
NAPRT, LEPROT, RABL2B, ZKSCAN7, SLC25A11, LHX3, BTBD9, XAB2, BAG1, NUP155, PROSER3, WDR43, UBOX5, SCARB1, PES1, ZNF425, SCNN1D, SLC66A3, FBXO7, SLC25A14, PAX5, CMAS, MDK, APBA3, TTLL6,
ZNF578, PIBF1, HSD17B3, DCAF4, DSG4, GGA1, HCP5, PITPNM1, CD34, AGFG2, IRAG2, DUX4L2, PTHLH, HPSE2, DLG1, SNAP29, SPAG16, SHQ1, TPRKB, PPARA, UBE2I, SLAIN1, EYA3, ATP6V0D1, IQCF6,
ARHGEF3, RBM26, GPATCH2, SEC31A, CXCL17, SNRPE, CCK, CPXM2, EIF2S1, ZNF257, YES1, SCNN1B, TMEM50A, MAPK1IP1L, POU2AF1, PRSS21, INSIG2, ZNF175, PRRG1, MLX, ARMC7, RSPRY1, ODAD4, MAT1A, ACBD6,
LIMK2, NAT10, SUCLG2, LINC00685, CCDC112, TOLLIP, COL9A3, ZNF143, RETREG1, H2BC5, RBP5, DICER1, PCYT2, RIOK1, PPP2R3A, IGF2BP3, ZNF579, RPL19, VAMP4, TRAPPC14, GAD2, PDPK1, CFAP251, ACOX1, VPS33A,
DDX60L, UBA6, FARSA, H4C14, ZYG11B, TRIM26, GOLGA7, PTPRD, LIPT1, PGK1, DHRS9, AKAP14, ZNF268, ATF4, C18orf32, CCDC82, ATG16L1, NSDHL, NEUROD1, CEP57, POLE2, ANKRD55, GSX1, EPHA1, DDX6,
CCDC39, GRPR, DPH3, TRAPPC6B, LHX1, SBSN, SLC16A7, ANKS1A, EML1, CCDC73, HOXA2, PLXDC2, ETV1, SCIMP, GOSR2, TCF19
